HOXB6 (Homo sapiens): relations recorded in MSigDB transcription factor motif sets

HOXB6 has its expression controlled by ALX1; AR; BACH2; BPTF; CBFA2T2; CBFA2T3; CDX2; CEBPA; CREB1; EGR2; ETS2; FOXM1; FOXO4; GATA1; GATA2; GATA3; GATA6; GFI1; HAND1; HLF; HMGA1; HNF4A; IRF1; LEF1; MAZ.
HOXB6 has its expression controlled by MEF2A; NF1; NKX2-1; NR2F2; NR6A1; PAX4; PITX2; POU1F1; POU2F1; POU3F2; POU6F1; PPARA; PRRX2; PTF1A; RFX1; RUNX1; RUNX2; SP3; SPZ1; STAT1; STAT5A; STAT6; TAL1; TCF3; TCF4.
HOXB6 has its expression controlled by TFCP2; TRAF4; VDR; ZEB1.